Organism: Homo sapiens
Source: Rat Genome Database disease ontology annotations
Evidence codes: IAGP association of genotype and phenotype

Genes annotated directly (1):
- RILPL1 (Rab interacting lysosomal protein like 1): IAGP from OMIM; IAGP from ClinVar PMID:25741868

Disease: oculopharyngodistal myopathy 4
An oculopharyngodistal myopathy that is characterized by progressive ptosis, ophthalmoparesis, facial and masseter weakness, and muscle weakness of the distal limbs and that has material basis in heterozygous trinucleotide repeat expansion (CGG) in the 5-prime untranslated region (UTR) of the RILPL1 gene on chromosome 12q24.
Identifier: DOID:0081300
Synonyms: OPDM4
Parent terms: is a autosomal dominant disease; is a oculopharyngodistal myopathy
